# 138 min post first-cleavage Ce

Organism: Caenorhabditis elegans
Source: WormBase development annotations

The time period encompassing the 138th minute post first cleavage at 20 Centigrade with respect to Sulston's lineage tree.

Genes expressed at this stage: WBPaper00040986 (63):
ceh-21, pal-1, lin-13, sma-9, nhr-57, R144.3, T22C8.3, glp-1, skr-8, pha-4, mml-1, egl-27, attf-2, mep-1, cdc-5L, nhr-25, sea-1, end-3, lin-39, nhr-2, hmg-1.2, sdz-28, tbx-37, ZK185.1, hlh-1,
unc-130, eor-1, alr-1, moe-3, ref-1, lsy-27, dve-1, tbx-35, tbx-11, ceh-36, tps-2, isw-1, hnd-1, cwn-1, ceh-32, his-72, lir-2, elt-7, tbx-38, swsn-7, aptf-4, pes-1, ceh-43, mir-57, hlh-26,
fkh-4, sdz-38, B0310.2, F16B12.6, med-2, die-1, sdc-2, cnd-1, hmg-11, tbx-8, hsp-3, tlp-1, F38C2.7

Identifier: WBls:0000249
Parent terms: is a occurrent; is a C. elegans life stage occurring during gastrulation; part of gastrulating embryo Ce
